ZNF343 (zinc finger protein 343)
Homo sapiens, ChEA3 tissue library, cervix

Content: genes co-expressed with the factor in samples of this tissue

Co-expressed genes (300):
NLK, DHX57, HEMK2, ZSCAN32, LHX4, CTA-246H3.11, AMMECR1L, ZNF248, RP11-767N6.2, RP4-800G7.3, ZNF607, AC068279.3, HNRNPA1L2, CCNT1, PLEKHA8, MLLT10, TRIT1, PMS2, ZNF767P, ZSCAN29, ZFYVE9, MCM9, TPM3P9, ASB14, XXBAC-B562F10.11,
HSPA8P14, HSPA12A, MBD4, ZBTB24, CHMP4BP1, ZNF398, REV1, SPECC1L, ANKRD61, QRSL1P3, WDR70, WWC2, SPDYE3, RP11-553D4.2, TEX56P, TCF20, RAET1E, PRR14L, RP11-271K11.5, HNRNPA1P14, ZNF239, RP11-667M19.9, RP11-325E14.5, RP11-241F15.3, PHB1P9,
RP11-390G14.1, WDR35, ZNF101P2, OTUD3, RBMX2P3, RP11-718B12.5, CTAGE7P, ZNF740, RP11-496H1.1, TAF5L, TTC21B, NRBF2P5, KLHL42, RP11-175P13.3, EMG1, PPP2R1B, TTC17, ERI2, HSP90B2P, RP11-834C11.7, ZKSCAN2, SNX18P3, CPAP, EXOSC10, ATP1B1P1,
SEC14L1P1, ZNF749, ZNF691, CTD-2132N18.3, ZNF74, POTEB, ORC2, AC007256.5, ZNF641, RP11-589M4.4, PDE7A, SOCS5P4, RMP64, ZNF852, ZSCAN20, ZFP62, PFN1P2, TNKS2, DCUN1D2, RSBN1, TAS2R14, PBX2, RP11-546B8.3, EIF4BP5, HNRNPA1P37,
RP11-144H23.2, MOSMO, EZH1, AMER1, RP4-814D15.1, PDE8B, HNRNPA1P5, MSL2, KIAA0753, TASOR2, RIMKLBP2, SPDYE8, PRCD, AGAP4, ANKRD20A8P, EIF2B4, DNM1L, RP11-328C8.2, PAICSP1, CFAP44, VDAC1P11, ZNF37A, LMBR1, RIC1, BMS1P1,
CH17-258A22.4, RP11-290L1.4, DYRK2, BX004987.1, TCERG1, RAB11FIP2, MLH3, SLC16A6P1, ZBTB44, RPS3P2, RPL7P14, RP11-504G3.4, AK2, ZBTB40, TADA1, PALB2, EIF4ENIF1, RP11-325L12.5, GIGYF2, MFSD1P1, NPIPB9, LRIG3, BMS1P22, SUPT20H, AC026348.1,
SYCP2L, RP11-556O9.3, RPL7P57, PHB1P21, MSL1, PRR4, RP11-393I2.2, DESI1, RP11-457I16.4, AL354822.1, ITPRIPL2, U2SURP, ELOCP31, DENND11, RNF169, WDCP, MTRF1L, RP11-268I9.1, PTAR1, MS4A5, SETD6, CTD-2012J19.1, ALG10, RP4-758J24.4, ZNF189,
KIF25, EMSY, HDAC1P2, POP1, RP11-512F24.1, AC023271.1, RABEP1, TSEN2, DUXAP9, TRIM17, USP30, GARNL3, HCFC2, SAYSD1, NANOGP5, ZNF202, RBM25, TMEM161B, CHCHD4P3, HNRNPU, TTC41P, NPM1P26, PRTG, GCNT1P3, RP11-132J14.3,
RP11-477J21.2, ZNF34, RBM26, ARMH3, BNIP3P42, FBXW8, ERCC6L2, RP11-159D12.5, PAXBP1, TMEM253, POFUT3, AUNIP, RP11-330C7.3, TNPO1, VPS54, ZBTB39, ANKRD18B, OR10AD1, DDX17, PKP4, GORAB, STX17, SMC6, RP11-797H7.1, SLC25A12,
NIPA1, MTND1P3, POLH, RP11-641C17.1, ZNF770, RP11-1070B7.3, RP3-466I7.1, RP13-225O21.5, RBAK, YLPM1, LCORL, ANKRD39, CTD-2339M3.1, RP11-731C17.1, SLC13A4, XPO4, VWDE, TARBP1, AC024937.4, PDE6C, RP11-62J1.3, RP11-603K19.1, LRRC37B, ZNF417, CEP170P1,
GPR158, SH3BP5, ZNF112, NEU3, EDDM3CP, HNRNPH1P1, NBPF9, USP3, RP11-831F12.3, ZNF564, ZBTB5, FCF1P7, MARK2P9, RAB11FIP1P1, PIGCP1, POLR1B, ZMYM4, COQ10BP2, ZNF510, RANBP2, OCLM, PHB1P15, DONSON, MORF4L1P1, CCNJ,
RPS15AP10, ZNF462, PPHLN1, TAB3, NCBP2, SULT1C5P, RP11-252I14.2, PLN, SPDYE21, PRDM4, CYP4A22, BBX, IGBP1P1, LINC01347, ZNF664, OR5BH1P, MIPEP, NSD3, AMIGO1, SCML2, LRRC37A17P, KRT8P4, WDR11, POTED, SF3A3P1
